Esophagus (part 2 of 6)
Homo sapiens, Enrichr library Jensen TISSUES

Set type: genes or proteins expressed in a tissue or cell type
Resource: http://tissues.jensenlab.org/

Genes, continued:
FLG2, NDOR1, GP2, HSD17B11, AGBL3, MIDEAS, RXYLT1, SEC63, FIP1L1, GJA4, NFAT5, IFT70A, POLR2J, POLRMT, F5H898, ZFP1, BCAS4, HLA-DMB, PKP1, SH2D4A, C12orf56, RPL38, ELOVL6, S100A16, FAM8A1,
CPEB3, SLC16A1, LL0XNC01-19D8, CD63, MBIP, ZNF845, IGDCC3, MPEG1, ZNF664, KCNS2, CFAP276, LYZ, KRT14, APOO, TULP2, KLKB1, LOXL4, DYNC1I1, ATP5F1D, ADM, TTF2, CCDC78, C1orf50, SPEF2, SLC22A15,
GTF2H1, NUP58, POLK, TAF4, KRTAP8-1, ZNF704, VMA21, CERCAM, DCAF10, PDLIM1, DENND4B, MTERF4, PGRMC1, NMRK2, EZH1, ZNF382, ARFGAP3, HACD3, SLC46A1, FKBP9, AGT, CACNA1B, UBE2J2, OLIG3, SARS2,
APBB1IP, TMUB2, PKD1, CCNJ, RBKS, TNXB, ATG14, PHF8, INCENP, NMRAL1, INO80E, NOL9, CLDN6, ACTL7A, DTX3, RRAGC, CNIH1, MAP3K10, IFNA10, RBM19, SPIRE1, PTAFR, FAM168B, RAD23B, TOMM7,
TIMM8A, PSMD9, APPBP2, GFM1, ULK3, CCDC112, LAMTOR4, TRMT10B, XIRP1, PLEKHH3, EIF5, MED13, SPATA18, CASTOR3P, CCL4, RPL4, CCDC126, STARD9, SF3B1, KCNG1, MUC20, RIT1, GLUD1, EPC1, NCAPG2,
CD58, CSNK2A1, SP4, PPIB, TOMM5, KLB, LARP7, ABCD1, IFI27L1, C16orf86, B4GALNT3, FBXL7, RBFOX1, MRPS17, OR8U3, INSYN1, TAFAZZIN, SLC43A1, RANBP9, LSM11, SKIC2, SOX17, MTG2, LGALS9C, MCOLN2,
ZFP62, KLF12, CCDC102B, CCDC69, ECE1, GNG12, COLGALT1, ATP1B1, TTK, VRK1, SLC13A4, CDH5, PLEKHA1, TRAPPC13, PARN, TMEM203, ELK4, FLRT3, TUBB8, XKRX, GPR161, OSGEP, DIPK1B, TM9SF3, PDE1A,
BLOC1S2, RAB35, TNNT1, LEPROTL1, ZNF69, HES6, CEP250, TMEM209, SUCLG1, ZNF474, PSMC3IP, NKAPD1, NSMF, DPH2, RAD54L, CDK8, NHERF2, CCDC18, MGP, DEMA1, LRRC20, BACE1, LTB4R2, RARS1, PPP5C,
ADAM22, TMCO1, TNFAIP8, EIF2B4, PPM1K, ATAD2B, RAP2C, GAS7, MFRP, ZHX3, ROCK1, ASPA, COX20, KCTD2, CLDN3, WDR20, L2HGDH, IRF5, TEKTIP1, GLRB, GTF2F2, GMPR, GHR, UBR7, MED11,
UPK1A, SLC30A9, ZSWIM6, ZNF790, HSPA4L, PLCB2, LMTK1, ZFP36L2, PDE7B, ABCD3, PDPR, PTPN13, TAGLN3, DOCK1, CTAGE4, ZNF8, FOSB, SELENOI, RPL17-C18orf32, NDUFA13, RSBN1L, GGNBP2, VPS72, ACIN1, ATP1B3,
NOD1, SSNA1, H1-10, SPSB1, PSG8, MYRF, TRAF7, GNL1, OR1S1, TSGA10, PLA2G4F, ZNF689, NHLRC2, TSPAN11, CYP2C18, UBE2E1, PDCD10, EMC8, SPIN2A, IKBKE-AS1, SOCS3, RAB36, VCL, ISYNA1, PNKP,
ISOC1, FABP4, CAMK1D, GOT1, RNF11, PRDM4, CFHR5, AOC2, DNAJC2, USP15, PRF1, CCNL2, LIPH, EDN2, ZNF248, RINT1, ATXN3L, GDPGP1, PGGHG, AUNIP, ATP5PO, KIF23, MAP3K15, ZBTB48, TMPO,
IKZF4, DYNC2LI1, SFXN3, EOMES, KIF2C, CALHM5, MED13L, LRP4, MUM1, ITGB1BP2, TINF2, PPP2CB, RUNX1, SCAMP2, TMEM92, ROMO1, FKBP14, CWC25, RNF7, NAGPA, SIRT4, DHCR24, UBE2I, C10orf95, LY6E,
GPRIN2, REXO1, SHQ1, ARHGEF9, LPA, NAF1, NUF2, SRD5A1, ARID1A, NCKAP5L, PTMS, RBM14, ORM1, ATXN10, IFNA21, MKS1, SETD5, LY6K, VAV2, MANF, PPEF1, ZNF84, SPMAP1, MICOS13, SFR1,
MED10, PADI3, PEX11B, CTDSP1, DEFB106B, ANKRD30B, SNCA, STARD7, ANG, MMP1, PRRX2, PPFIA3, PRR13, AGPS, RMI1, ZC2HC1C, MEP1A, CEACAM21, IRX2, PSTPIP2, EPOP, IMP3, SALL2, ANKRD29, ZDHHC14,
DZANK1, IL6, UBXN1, FGF9, NFKBIE, ANKRD33B, DRD1, PLCXD2, SMAGP, DEUP1, PRKN, ZHX1, SLC25A46, TSKS, AMPD1, MAPK6, SMARCB1, CHCHD2, MRPS35, HDX, PCDH11X, SCNN1B, SAP18, ZNF365, DLX6,
GLYCTK, INTU, MCPH1, VPS8, ZNF346, NLRP11, GALK1, TK1, RELA, SHROOM3, HSPB6, NLK, VCF1, SIRPB2, ZNF506, RIIAD1, FBXO46, PP2D1, ARHGEF37, RNF41, ARL11, GID8, CCZ1B, NRP1, PRSS42P,
C19orf53, EMP3, COL9A2, SNX6, AANAT, KIFBP, LMCD1, RIOK2, CCDC170, PPIH, CREB5, ABCA5, NEDD1, BCL7B, ZSCAN29, LUC7L3, MSRB2, CAB39, DIP2C, PIH1D1, CLEC4M, NAV2, CLIP3, GLA, IFI27L2,
SPHKAP, PEG10, GABPA, DDX3Y, NRARP, CCL13, LRRC28, CHST15, ATP6V1E1, OR5L1, CXCL10, YARS1, GAP43, ZNF317, CFP, CRPPA, TSPAN13, PRKG1, CPN2, GLE1, NOTO, SCD, MTCH1, CANT1, ANO3,
FOXS1, MYORG, FANCA, TCTN3, ARHGEF12, KRABD3, DCTPP1, STX3, IZUMO4, GPATCH2L, ITPA, NUP43, METTL1, IGSF22, PCNX4, DDX24, DEFB124, IHH, NPAT, SGF29, CD3D, MCM3AP, ZNF426, SELPLG, KLHL34,
PPM1B, SMIM29, AOC3, MICOS10, FARSA, TMEM68, CNTNAP3B, SH3D19, TIA1, ERV3-1, LRIT2, ZBTB16, SHTN1, ZFP42, SARS1, GMNC, ADH1A, AMOTL1, OTUD3, DNAH1, SUGP2, KCNMB2, ELOVL4, PPFIBP1, ABCG8,
H2AZ2, CNOT7, PTK7, PARP6, RNF217, LRRC75A, ZNF781, GCLM, RAB40C, ARMC9, DEFB107B, FLJ22184, CRYGN, NT5DC2, MRPS21, RNF122, DMPK, TMEM33, RACK1, TLX2, ERO1B, SFT2D1, CEACAM16, RBBP8NL, HHIPL1,
NUP85, FMO2, ALAS2, GALNT10, MALT1, FANCC, LIN52, UBIAD1, C22orf46P, MPC2, HDHD5, SLC38A10, HGSNAT, SHOC2, C5orf34, KCTD12, MT1F, ZIC1, GBP4, COL22A1, BZW2, BLM, ENOPH1, IL18R1, ARHGAP42,
CEACAM6, ADORA3, RPL11, ICAM2, MMRN2, FAM167A-AS1, SPACA9, THRA, IKBIP, CDKN1B, MIR9-1HG, ATP13A3, NFIC, R3HCC1, ANKRD18B, ANKAR, PYGO2, MPST, KRTAP27-1, SIGIRR, KRT10, CYB5D2, RSAD1, RNF170, TSKU,
PLA2G4A, MR1, SLC75A1, KGD4, ATG16L2, TOGARAM2, CPEB4, SAG, CPSF2, ANK1, ACAP2, GZMK, DAXX, TBC1D22A, NPM2, RSPO3, MASP2, PPP4C, RCAN1, TMPRSS4, ODR4, CDKL2, GATD1, IL10, RPP40,
DSCAML1, GARNL3, KCNC2, CD8A, ACAD10, PRPSAP1, ATG13, ORM2, ABRAXAS1, NVL, SLC17A5, SPATC1, TRAPPC2L, GPR83, MRPS28, AASDH, DNTT, NUDT11, SSH3, SERTAD1, ZNF141, ARHGEF16, IZUMO3, CIRSR, NCAM1,
FCGR2A, ERC2, SLC35B1, IL5RA, FRMD4A, ZNF592, PMVK, ZBTB6, ATP6V1D, BLOC1S1, DNAJC28, FBXO43, LOC100128264, SCAF11, FAM174A, ZNF420, DNM3, MANBAL, MAP3K19, NR3C1, NPR3, IPO4, GDI1, FBXO27, PPP2R2B,
MGA, IFT80, PIGN, ZFC3H1, C10orf71, POLE4, MED28, TM2D3, ZNF707, TM2D1, NDRG3, COA4, KCNJ12, CFL2, PTPRE, COBLL1, TUT4, NDUFA3, NMB, NNMT, HIBCH, RPL39L, HADHA, SNX20, AC145205,
ARAF, CZIB, TTC5, VPS51, AATF, VAMP2, IFT20, DHRS7C, TIGD1, KRT85, SMARCC1, FOSL1, DSCC1, EIF4ENIF1, LIAS, CHORDC1, MYC, SASH1, ARRDC2, CCND1, GRM8, RBM43, C11orf24, GSAP, LRCH2,
CHN2, TXNDC5, RGS14, CDCP1, RTRAF, ZNF562, ARHGEF39, EFCAB13, GNAT1, FRMD8, CSRNP1, CREB3L4, FTL, SLC34A1, PCDH18, CDKL1, PRKAA2, TSC22D2, TLCD2, ANXA13, SMURF1, ZNF415, TMEM130, SNX21, GSDMD,
NDC1, LONRF1, EPHB1, GNB1, ARPC4, S100A14, HAUS4, DSCR4, BMPR1A, COMMD8, PRKCD, MRM1, ZNF770, FGD5, KLF7, NEB, TOP6BL, DYNC2H1, SLIT3, MTMR2, GTPBP4, COMMD2, LRRC36, YIPF4, AC145212,
WDR11, Q1AN28, IL22RA2, NDRG2, NIBAN1, DHX36, SMS, LILRB5, GLYR1, IKZF1, PDS5B, KSR2, RASGRP3, CAPZA2, P2RY2, FDX1, CD3E, DGKH, CRYAB, BPIFC, RBM4B, TIPIN, PLIN1, TCFL5, PSMB10,
FRY, VASP, ZKSCAN7, ZNF708, FBXW9, CCNDBP1, H2BC10, WASL, PRKAB2, DLL1, ETHE1, COX15, VPS18, PRUNE2, SPRR2D, PARP16, ABHD10, CDKN2A, ELOF1, SLC29A1, PTH1R, MED30, CTTNBP2NL, TUBB4A, UMPS,
DAPK3, CAPN8, SERF1B, TRH, H3C3, SLC31A1, MRPS26, EMC9, MAGED1, COX6A1P2, PCOLCE2, CDK5RAP2, SH3BGR, EVX2, PLB1, SLC5A3, IGSF23, CDH26, SPTLC3, CTNNBL1, GOSR2, KCTD14, STUB1, FAM184A, SOS2,
CATSPERB, HMOX2, RUSC1, OTP, ZBTB25, AKNAD1, SERPIND1, TMEM184C, ASAH2B, RHOD, ATP13A4, GATB, TOP2A, SULT1C3, AK5, DHAS1, ZNF619, RADIL, EVI2B, FP15737, NPY2R, GNG11, FLOT2, LRRC4, CDC14A,
PROKR1, SCN4B, LEP, SAMM50, ZNF749, ARL6IP5, AGPAT3, PUSL1, ZNF202, KIAA0319, CD5, CT47A2, ARID3B, ZSCAN5B, TMX4, TDRP, BEST1, TKTL2, C17orf100, S100A3, SFMBT1, DNAJC5G, CGGBP1, RFWD3, FBF1,
SSX3, LIAT1, LONRF2, CT45A2, ICA1, PARPBP, H3C4, TRIM52, PDP1, SLC12A8, ORC6, TGDS, ADRA1D, POLE2, C15orf40, NDUFC2, CBX1, TMEM17, EFHD2, TREML4, B8ZZR3, UBB, GABRA5, CCDC85C, PSMD4,
61E3, OGFR, CHD6, TUBA8, M6PR, TNNI1, PTPN4, ATP5MC2, ZSWIM3, MYH1, NDUFB9, GADD45G, RPF2, WIPF3, PAN3, PICALM, SPAG5, CCNF, GJC1, PKN3, CAMK4, CYB5R3, TPRA1, NDUFAF8, DLGAP4,
TNNI3, ADAMTSL3, GAN, TTC1, ZNF669, TM6SF1, NAGA, MMP8, LYPD3, ANGPTL4, CIMAP1B, PSMB3, CFAP91, SACS, SCO2, SEC61A1, SUCLA2, NOX1, USP32, ASIC2, ZNF584, RNASEH2C, DNMT1, MEX3D, GAD1,
FAF2, MYPOP, SKIC3, DRAM2, TSPAN1, I3L0H9, ING1, C11orf68, PEX10, EPYC, DOCK11, ZNF211, FBXO42, AMOTL2, ECI2, DARS1, EML1, SLC27A5, INPP5E, NME1-NME2, MRPL23, ZNF540, RIMS1, CD40, ICAM3,
KCNA6, GPR153, NUDT14, PACRGL, BCL2L10, RAB22A, KCNQ4, CCR1, TTC3, RPL23A, SMNDC1, MMP11, IRF2BP1, NDUFA5, IL20RA, POLR1F, BDH2, FBLN7, GADL1, EMX1, LAPTM4A, ANXA8L1, ZAP70, MT-CO3, FOXN3,
VSTM2L, FMOD, ELF2, INTS3, ABCC8, GPM6B, GOLPH3L, CCNE1, PPP1R42, DDX39B, NSUN6, CLDN4, TRIM60, CHPF, ZNF235, ELK3, SLC2A9, NUCB1, CD164, SRY, ANKS3, MTSS1, CAMSAP1, ITGB1BP1, SLC25A16,
PDRG1, MRPS7, TMEM88, ART4, PHB1, NEDD4L, ELOA, SP100, OXSM, SUPV3L1, ZBTB21, MAFB, SAMD4A, ZNF791, DOK6, CASP2, PA2G4, HHATL, LOC285095, OR10AD1, TESMIN, CYP1B1, HDAC1, PACS1, NCKIPSD,
P2RX7, SMARCE1, MSMB, SLC4A3, MND1, PCNX1, EXOSC4, ZNF667, LINC01565, AGL, FLAD1, GPX3, LRRC40, PLPPR4, NKIRAS2, INTS9, ZBTB11, RPS5, DES, TASOR, ZNF746, DHRS9, NECTIN4, FAAH2, DHRS3,
LPAR5, NMS, PSMD12, ADIPOR1, TMPRSS11D, PADI2, MRPL55, VAV3, CAPN15, DNAJA3, CTU2, SCO1, ILF3, PDE8A, VPS16, TMEM132C, MFHAS1, TMEM184A, ULK1, F8A1, PTPDC1, RPP21, NKX3-1, IL18BP, NMRK1,
GPALPP1, NUMBL, GJA5, PLXNB3, CARS2, BCL9, SLC25A38, INTS8, DPYS, ANLN, RHOT2, ASB5, NADK, GLRX5, RB1CC1, VWF, CHST10, NANOS1, VSTM1, MYF5, NKD1, MARK4, GPR158, MFSD6, CIAO2B,
ZNF181, PTPN18, NAE1, ZFYVE28, TCOF1, LRP5L, BEND4, CLPB, MTR, GSE1, COL25A1, STARD4, SETMAR, MCM4, CYB5R4, LSM14B, DRG1, SLC60A1, ADAM10, RBFOX3, IL20RB, ZNF580, IVNS1ABP, RPL22L1, FOXO3,
TFAP2D, AFDN, KHSRP, DYNC2I2, ZNF561, PLEK2, TSC1, DPF3, ZNF132, FOXD4, GSTT1, LOC729974, PIK3CA, MS4A18, AP4S1, TRIM47, BPIFB2, FAM151A, REDIC1, GNS, TEKTL1, EEF1E1, SOAT2, DOCK7, ZFAND4,
DMWD, RAB5IF, MAN2A1, MSI2, ANXA11, TAPBP, RLIG1, LINGO2, ZNF174, HECA, USP37, AVL9, SELENOF, SERAC1, SLC2A12, HAS3, ARFGAP1, ENTPD6, HMGB1, ERMAP, TRIQK, ZNF75D, SLAIN2, SPMAP2, NUBPL,
E2F1, FRMD3, ZNF266, TBC1D1, P3H2, ZNF277, ATRX, NAALADL2, INSM2, HSDL2-AS1, ACADS, FAM162A, CP, ERI2, SNRNP35, MITD1, SCYL3, NR4A1, STT3B, FAM219B, HNMT, HEBP1, H3-3B, ST6GALNAC1, UNC93B1,
ZNF383, MANEAL, DENND5A, RMDN1, HMOX1, INIP, C20orf202, ADAMTS19, ADGRL3, CD164L2, RNF4, CIROZ, GRAMD1C, ARRDC4, H3C2, MDFIC, SMCO4, ATF7IP2, ZCCHC3, LTAP1, ZNF208, STK17A, FAM117A, GRB2, TMEM63A,
TOPORS, ZNF112, WEE2, PI4K2B, AMER1, NOP14, KDM4E, WASF2, TGM6, PHKA1, ASTE1, COLEC11, GLDC, IL12RB2, FASTK, CDR2L, GDI2, FAM76A, RPL10L, CLEC2D, MAGED4B, MBTPS2, SERINC5, RNF208, LASP1,
Q96NP5, FOLR2, CYB5R2, GNPTAB, CLIC1, RXFP1, BCL10, FAAP24, SLC10A6, TMC6, VNN3P, HOXB2, RANBP6, DPP7, TRIT1, MTRES1, MAPKAP1, KRT12, RHOBTB1, RSRC1, CCND2, SMARCA4, XKR4, RHOH, KCNIP1,
ZBTB5, PARD3B, PAPSS2, NDUFS4, ACSF2, KRT16, GPX2, NAA20, CNRIP1, SLC4A9, PPOX, SRPX2, FBXO21, ABCB9, DNAJB13, KCNK1, MSANTD4, GMPS, DYNC1LI1, RAB40A, LIN7C, HMMR, REV1, WDR74, ATOH8,
DDX4, ARHGAP11B, GRPEL2, TIMM22, APLF, GTF2IRD2B, NHS, PBX1, RRAD, FBXL2, BCO2, F13B, FSTL5, SEMA4D, AOX1, HHIP, KCNH6, SPINK7, GSTK1, RANBP3, CD300A, ACSBG1, PLA2G12B, AOPEP, RBM48,
ZNF543, LIN28A, USF2, ARHGAP17, PCDH8, CPNE7, FXN, WWP1, TRPM5, FIG4, SEMA3D, PRAMEF10, PUDP, FAM91A1, POU1F1, EDN3, CPS1, STAM, FMO4, XKR8, MBD2, TMED1, POMT1, SPATA31G1, AMMECR1L,
ECSIT, MTARC2, PHF3, RPL12, CYP46A1, TBC1D3B, RAI1, RND2, TAMALIN, FNDC9, PLIN4, ZNF595, AKR1C2, PRPS2, RIGI, ETS2, PPWD1, RNF138, NSUN2, ARHGEF6, NUDCD1, SMCO2, ADGRB3, CLIP1, USP54,
ZC3HAV1, RAB13, SDCCAG8, SLC28A3, HTR3B, RNF103, C9orf43, RPS27A, DHX35, MYO1D, ZNF695, CARD11, CBFA2T2, BANF2, RCAN2, MRPS23, FBXW8, ITGA7, DNALI1, NEK8, GRB10, CIAO3, RAB37, PHF23, LGALS3BP,
ZNF518B, SLC35G1, BAIAP2, SLC2A14, ABL1, SPG7, EXOC3L2, MAMSTR, SVOPL, WIPI2, AMBP, RFT1, PLEKHF2, ZNF395, NUS1, AGRP, ATP10B, IER2, PIAS3, TTLL6, ZDHHC18, EIF3D, ACSL6, CSE1L, PIH1D2,
LINC03122, ADD2, C2, RIC1, TMEM263, ZNF559, DRP2, ADAMTS18, SVEP1, KIF18A, CIZ1, ABCB8, CCDC80, GFOD2, UBL5, OOSP1, ZFY, PRKACB, EIF4A1, LRRC4B, TRNAU1AP, TRIM42, SNRPD1, EPM2A, CHST12,
UTP14C, EIF3M, C1QTNF6, GNAT3, ARAP3, RBM5, BRD1, MRPL3, DNASE1L1, H2AC7, MICU2, CCDC9, C6, CNTN2, RPL9, HDHD3, MIX23, SESN3, AGBL5, CCDC140, C2CD3, ALG13, EIF4E2, PRKD1, SMTN,
ALG6, UQCC4, MED29, ZFP69B, PROK2, PKIG, NDUFAF3, ECM2, RBMXL2, CPSF3, RIPK1, ERVFRD-1, PRR9, PAX6, GTPBP3, KLHL24, PLCB1, TRMT2A, PLEKHA2, DDO, CHI3L2, WDR59, PACSIN2, RNF150, POU6F1,
TENT2, OVCH1, SLC35B4, APBA3, ATP2B1, LOC100288966, TIMM17A, AGBL1, PPP1R14D, FAM53B, CCNI, ACTR5, RPL6, GABRB3, SIRT5, EPDR1, TTC14, DENND1B, ADGRF5, SLC25A30, TIMM21, NKTR, SYNCRIP, THBS4, SFT2D2,
RAF1, CASP5, COQ10B, RMDN3, PRICKLE3, DAPK1, MGMT, CYB5R1, DCLRE1C, UBTF, GSKIP, MYDGF, ACTA2, ARHGAP44, ZNF497, ASPSCR1, PSMB6, WBP4, DOCK3, ZSCAN12, CARD14, TBC1D15, POLR3D, SBF1, ATP5F1A,
TBCC, FBXW10, IMPACT, RTL8B, FOXA3, SPEG, DGCR8, TENT5A, CEBPB, PRR16, CCDC158, ATG4C, SLC17A3, CMKLR1, ZNF135, DHDDS, TSPAN7, C11ORF48, ARMC2, UCN3, ALG10, SRPX, VWA3B, NSUN7, TP53RK,
TMEM167B, SMCR8, METTL15, MPZL3, NSMAF, MOXD1, RBPJ, TMED9, ROBO3, COQ2, BCR, RTTN, GDAP2, PTK6, CYREN, UCKL1, RRM2, OXGR1, CD96, LGALSL, RPL36, PDE9A, PLEKHM2, F2, PREB,
DDAH2, ZSCAN32, DENND2D, DYSF, VARS1, TREM1, CNST, THAP4, TMEM150C, ZNF700, ZNF808, APOC1, GSK3A, FNDC1, WNT2, ASB14, COX6C, RIC8A, AKAP19, SLC25A39, RNF212, OAT, COL4A1, MVD, MAP1S,
RADX, RCBTB1, CELF1, COPB1, GABBR1, NDUFA8, FBXW2, RPS6KA1, RBBP9, CXCL12, CCDC186, AACS, PPP1R3E, HMGCLL1, FUNDC1, ZFP41, NDUFS1, TACC2, OSTF1, DCHS1, TRIM17, GPRASP3, COL12A1, ZNF721, PLXNB2,
HNRNPLL, MRAP2, PER1, LOC100288332, GYG1, SIT1, SIGLEC10, OR7C2, TANC1, SSMEM1, PMEPA1, AFAP1L1, DHX32, SPECC1L, CYP2U1, TTLL1, MMP25, PROX2, C1orf52, HNRNPUL2, VDAC1, TMEM273, SLC51A, EPN2, PFDN1,
FBXO33, NUDT17, TTF1, TBL1X, MRPL34, ETNK1, SLX9, CALML6, MPZL1, HEATR5B, PLG, DNAJC18, MT-ND6, NOMO1, FAM149A, RPL26, TOP1MT, MACROD1, SUPT16H, EMP1, TAF6L, GPM6A, CLASP2, SLC39A3, GON7,
LRRC41, AHDC1, TRIP13, AHCYL2, JUNB, PIAS4, MSH2, DCTN3, CCR6, HACD4, ERICH6B, KDM5C, NEIL2, RNF213, CAVIN3, SWSAP1, SPTBN5, RASAL2, CSKMT, RHOU, MRPS5, RETNLB, LAPTM5, UBXN10, SERPINI1,
BLTP1, NDFIP1, AIFM3, STN1, CDC5L, TRABD2A, ERBB2, IGSF1, SLC43A2, STON2, RNF148, YBEY, CATSPERG, PRAMEF7, LGALS7B, MFAP5, DCAF6, ZCWPW2, DAAM2, TINAG, PHAX, THAP7, TMEM144, TBXAS1, ENO3,
RAB1A, SHPRH, RFTN2, ZNF267, AKAP8, MAP2, ARG1, IFNA4, VEZF1, LAMP3, EXOSC7, ZNF875, SRPK3, PNPLA4, AKAP1, ZKSCAN1, GCH1, NMNAT3, IL2, MEGF9, HHEX, MMRN1, LIMD2, CLK3, NEBL,
SHLD2, ZNF503, INSRR, ABCA3, ATRIP, DDTL, MT1H, ETS1, PBX3, GSTZ1, TMEM150A, DLG5, PLVAP, GMPPB, ALDH6A1, CYTH3, GPATCH2, VASH1, DLG2, GPR152, PABPC1, GNG7, ULK4, MRPL49, PRPF18,
ACBD6, ABCA9, LPIN1, CDKN3, ZNF772, NR1I3, AKAP6, FAM76B, A4D104, ADCY2, RGS11, FKBP15, NDNF, COL3A1, TRA2A, PRPH, RBM46, MPHOSPH9, RPL22, YP021, DMD, ZNF394, PRPSAP2, SPRR4, SCAND1,
RBM39, SFT2D3, DNAJC17, NBPF6, TUBG2, DCTN6, RANBP17, SACK1D, NT5DC1, GORASP2, DDX31, KDM6A, OR5T1, ADI1, PRM2, VIRMA, NAIP, ASAP3, JARID2, MLYCD, LONP2, DHX57, ANKS6, NDUFAF2, DENR,
SECISBP2, SLC12A4, NACC2, HSD11B2, CH25H, MUC4, FAM204A, TCEAL9, PPP1R15A, PIN1, SHANK3, KCTD8, SIM1, PDE1C, TMEM74, AFAP1L2, XPO5, NT5DC4, LEPR, HEPH, TXN, CCS, XKR6, MLEC, CENPK,
YOD1, PRMT2, ZNF397, RNF8, MED25, CDIPT, SINHCAF, CLBA1, WNT16, CHD1L, DTD1, PTGDS, SRA1, C19orf33, DOCK2, NOC2L, HMBOX1, FHL3, FN3K, ZNF428, PHF21A, TMEM140, CNOT1, ADHFE1, SMIM20,
PGM3, RAB19, SUMF1, PDE6B, PDCL2, TTC31, CCSAP, CC2D2A, ELN, APOBEC3A, GTF2A1, INTS2, PPARGC1B, PPDPF, ANP32A, MXD3, ZNF789, CNN1, MADD, ITGB3BP, HSPB8, PTPA, SLBP, NFATC4, DNAH12,
LLGL1, ZBED5, CMTM2, CDC50A, SLITRK3, KIFC3, RIPK3, ASB17, SLC30A5, DNAAF10, OR5L2, HBG2, PHYH, RYR2, NMNAT2, RGP1, MBD1, SELENOT, CACNB1, REP15, H2AC19, SEL1L3, FEZF2, TSR1, SGSM3,
RLBP1, ETFB, IRF2BP2, STRBP, SLC4A2, PVALB, CHST5, TTC39C, CPAP, UCP3, APH1B, LDOC1, ATP6V1H, MAPK13, SLC41A1, MS4A14, OR5T2, WDR26, DTHD1, DNAL1, SOST, TTC33, ATP23, LILRB4, NABP1,
CAV2, KCNA4, POLR2H, TWNK, EIF1AX, WNT2B, TMEM131, SCEL, SART3, KLF2, DDIT4, PLET1, SLC27A2, SENP5, THNSL2, ZNF341, ELAVL1, ARF5, LCLAT1, MN1, RECK, ENTPD3, TMEM62, VPS54, GAPDH,
RPL7A, CD209, GOLGA8A, MET, METTL24, HDAC3, NDUFS7, RPS6KC1, SQSTM1, ZNF837, CLPSL2, MPI, AK2, ADAM29, KLHL31, FAM81B, E7EPV4, SNAI3, ZKSCAN4, RECQL5, RBM22, SUSD1, RAB17, CDHR1, IFITM1,
VMP1, TMEM120B, FMO1, TTYH3, HYDIN, FZD8, KPNA4, FCHSD2, NFE2L1, PGAP4, SMYD5, DLAT, RYR3, DEDD, IL17RA, VEGFB, SLC38A6, METTL3, SEC61A2, STYX, CAPRIN2, ZNF197, EGFR, COTL1, ATP5F1C,
OTUD4, MT1G, LDHAL6A, LGALS9, CFAP107, ZFAND2B, FBXO22, SPANXB1, MMP9, CCL4L1, CAPG, AFTPH, FAM234B, TFEB, TYW5, ARHGAP31, POC5, ERMARD, MYL2, LPAR2, DAB2IP, MRPS10, NT5M, LRRC27, PLAAT3,
SUCO, CFAP36, MEST, GTPBP10, MRPL51, CSH1, ZMIZ1, POGLUT3, CCDC6, UTP6, DLEC1, IFNA5, ADGRL4, CLMN, HSPB1, IRF1, FHIP2B, TUBA3C, AL137798, CA11, SIAH2, COPS2, PDE3B, KNTC1, SYT17,
INTS15, GSTA4, AMPD3, CYCS, PPP1R36, SCOC, UFSP2, MRPL40, SDAD1, CD34, NPY1R, TRIM71, TMBIM6, HTR2C, ZNF366, DOHH, PPIA, PRMT2IP, CROT, GLG1, HPS1, SERTAD3, MYADM, RRP15, NAA35,
DEPP1, REEP4, GALNT12, HEATR9, LENG8, GPR137C, C6orf120, ZNF852, METTL26, TMEM40, NECAP2, MMP16, LMOD3, LMX1A, PTBP2, CRAMP1, TTC32, ZNF404, GAMT, CCN5, ARFGEF2, PCOLCE, AZGP1, GJA1, TRPM2,
LTB4R, CLEC7A, SNAP23, KLHDC8B, AMY2A, IRF7, PPP1R27, PSMA3, VNN2, DDX19B, UBR1, ETV1, CRNKL1, GSG1L, SSTR1, PHC3, BICC1, ZNF764, YWHAH, B3GAT3, CFAP300, ZNF43, PPARGC1A, CYLC1, EFR3A,
CD3G, AP1S3, LRRC61, SERINC1, SLC6A4, TMPRSS11A, TMEM187, UBE2L3, MPP3, RNF139, KLHL36, ATP11A, TBL3, H4C8, DYNC1H1, KCNA10, SND1, WDR72, NUP88, TJAP1, MYH7B, EIF5A, POTEB, MNMIP1, GCHFR,
EIF4B, ARHGAP10, GFPT1, FAM228B, GALNT7, RAD51, TSNAXIP1, KDSR, POMZP3, CRISPLD1, METTL8, MYBPH, PNPLA5, UBA2, PTGR3, TSPAN15, PRMT5, MOSPD1, ACSF3, RPL8, ANKRD46, ELOVL5, PYM1, MTOR, CDC34,
SYPL1, REEP3, TAOK1, ANKRD62, FOXN2, CFAP119, KRT2, ARLN, B4GALNT4, TLR4, BEX4, TPCN1, RILP, LYRM1, ANKRD61, RAPH1, MYBPC1, TOR1AIP2, CDC73, LINC02693, FAM86B2, FAM171B, ZNF652, MT-ND5, CCR4,
SPON2, KLF5, HPSE, ZW10, CRYBA2, BET1, KLHL35, ADGRG3, PCSK6, ACOT11, SLC31A2, RIPPLY2, CXXC1, IQGAP2, ITK, TMEM129, SAP130, TRAP1, CABP1, ADAMTS1, HIGD1B, SS18L1, HTR1F, PF4, KLHL8,
GPR160, NRN1, KCND3, UBL3, VTI1A, ABI3, RETREG1, MTCH2, COX18, MACIR, BAP1, PELP1, ISG20, FAM20B, ENTPD8, F10, ATP6AP1L, KCMF1, PGAM2, PALLD, FOLR1, TLE3, CASP3, CLHC1, DZIP3,
TLE5, FAM153B, POLM, SLC22A16, MUC13, BCAR3, NUP54, SCRN3, TNNT2, TUBA3D, CD99L2, HIF1AN, TMEM233, ZNF75A, AKAP10, QRICH1, TOMM6, AASDHPPT, CAPN11, SCFD1, SMYD4, ATP6V0A4, ARHGAP23, ASCC3, PLPP4,
B4DLE8, ZRANB3, FRG2B, IDH3A, ZNF79, IFNA7, CCN4, PTTG1IP, TCEA3, GMNN, WDR41, NPEPPS, GPR15, CFTR, SPNS1, CSTF1, SLC6A1, OR5T3, SERPINF1, TAF13, ATP6V1F, OTUB2, UTP4, RBM15B, CSF3,
CSNK1A1L, TUBE1, GUCY2C, CREM, ZGPAT, SNRPF, RANBP10, PTPN2, DNAJC14, IDUA, ERRFI1, CABYR, FMO3, ALOX12, IGFL1, RHPN2, CREB3L1, SNX14, OBSCN, LETMD1, THSD7B, TAX1BP3, CRH, HIVEP1, RNASE3,
CTNND2, CNOT12, PSMC4, KRTAP3-2, H2AC12, LRP1, MYO5A, NDUFV2, IL3RA, IDI1, OVOL1, FCGR3B, DTYMK, NDUFB11, MEN1, TEX261, TMEM165, PANK3, TNFRSF1A, ESCO1, VAMP1, DMAP1, SMPD4, CFAP90, EP400P1,
CORO1A, PLGRKT, EDEM1, KCNIP3, BRDT, CCDC137, CNOT8, TSHR, RPS10, NR2F6, TF, ACOX1, NAA30, UNC5C, RPS6KA6, SH3BP4, C11orf58, MAP6D1, ZNF18, TRADD, ASB8, TCAF2, Q9H3C3, MPZ, KCNJ10,
YY1, ATP6V0C, APOL1, SDK1, PLAAT5, MPHOSPH8, IKBKE, H4C4, REV3L, CRACR2B, IQCH, CERS4, RHOQ, LCORL, ZNF605, SYNRG, ADCK1, PRR4, CDH3, PRSS50, EMC2, CENPB, BHLHA15, EPHX3, TRAF4,
LYPLAL1, GFUS, NSMCE2, WBP2, VOPP1, RNF113A, SOX7, LOC100653515, HKDC1, SNRPA, PPP1R26, LSM7, GATAD1, PHACTR1, SERPINB4, SLC41A2, ZNF566, PCOTH, ALDH3A2, TMEM106A, CUTA, TDO2, RASGRF1, FLT3LG, PVRIG,
NDE1, NOM1, CIDEC, CASP4, HNRNPU, STK10, SUGP1, SV2C, COL5A3, ZNF830, SPATA31H1, AREL1, CCDC25, DDX42, CRYBG2, MAD2L1BP, PAOX, EDDM3B, SULT1C2, MYOD1, MAP3K11, PRAMEF12, AEBP2, LAMTOR5, CLPTM1L,
PLAC9, SYBU, FOXRED1, CECR2, MOB1B, TOP1, C1orf54, FLNC, GSTP1, KAAG1, TRIM72, RFK, GCNT2, LIPT2, LMTK2, YARS2, PHYKPL, GMCL1, TMC2, FGL1, RFNG, WDHD1, NKIRAS1, LTV1, SDR9C7,
DEFB1, SENP2, SHANK2, POP1, DCAF12L2, MTHFSD, MOB4, MYO3A, MMAB, TWIST1, VEGFD, VSTM2A, MIEN1, CCDC9B, ZIK1, PSG11, ARHGEF3, EDN1, DNAI3, ZBED8, PHC1, METAP1, LRRC1, ARHGEF40, GARRE1,
TTLL5, VIPAS39, ZEB1, TNPO2, UBLCP1, PSKH1, PHEX, PCYT1A, IFIT1B, MXI1, ZNF263, RASGRP1, SEPTIN11, MAEA, ORMDL2, AGPAT2, BYSL, PYGB, SCNN1D, TMTC1, ZMPSTE24, CDH11, CYP2C9, TCL1B, NANS,
OSBP, ZSWIM8, VRK3, ENPP5, NAP1L1, ARHGEF10, UROS, ROPN1L, PDCL3, FRA10AC1, NR1H4, AMBRA1, SLC5A1, CALML5, CEP20, CMTM6, LHFPL4, E7EMW9, CHRNA4, BLMH, UPK3B, LRCH3, SFN, ARL3, KRT4,
B4GALT6, SREK1IP1, WASHC4, MBNL3, XG, TSHZ1, PWWP2A, PRSS38, HMGCS1, OTOA, LNX1, ACOT2, UXS1, POLD2, CFAP210, F8A3, EMC6, HSD17B14, C9IZ59, SLC25A23, CITED2, CAMK2N1, VIL1, P2RY13, RENBP,
DIXDC1, VSIG1, FFAR3, SNX9, PIK3C2A, SNRPC, POLQ, TNFSF4, LRRC52, KYAT1, ANKZF1, DENND4C, CAMP, SGPP2, RPS25, RHBDD1, RTN4R, SPATA31J1, CAVIN1, PCP4, CALR, GLO1, PHF10, BMP3, KIF11,
DCAF5, MDM4, NEU4, ZBTB41, USP2, IQCB1, CNTD1, ANO7, CD226, FLOT1, AP1G1, SLC66A1, ZNF416, RNF222, MCM5, SPC25, KIF5B, SRSF5, ACVR2A, CDK15, NLRP8, DOK7, TMA16, THAP12, DYRK3,
WWC1, ZNF157, TJP2, PRMT6, SYNDIG1L, RPL23, CA2, H7BYR5, KLF14, CDC42EP2, PEX12, YAP1, LRRIQ1, UBAP2, PFDN4, MYD88, CADPS2, NOL8, NUFIP1, MRPS12, GABRD, BSN, MAGEB4, GFER, ATRNL1,
CYP4V2, ZRANB2, FAM3D, OTUB1, TFEC, CAMK1G, GHITM, CCL8, IRS1, SGSH, REPS1, DHFR2, ADD1, KLHL26, POLR3F, OR13D1, RHPN1, ENPP2, HDHD2, EXOC6B, SRSF11, RAB3IL1, SLC15A3, ITPRIPL1, IFT56,
MAMDC2, RIMBP2, BRPF3, CLMB, ARMCX6, GLT8D2, ISCA2, GLOD5, MFSD2A, GRHL3, ASPRV1, ADARB2, PDGFD, STAC, MFN1, ORC4, LMBR1, CYSRT1, ATG10, CLN8, PPP2R3B, ADAMTS4, CCNA2, SDF2, CFHR1,
TMEM220, SCYL2, RAD1, RUVBL2, ELF4, AIDA, ZDHHC13, RPL7L1, HS2ST1, ZNF577, SETD7, STXBP5, TRIM8, SULT2B1, PELI1, CTSD, N4BP3, MYCT1, MAGOHB, C6orf163, ERICH1, MX1, RBMS2, RALYL, SEC61B,
ZNF525, PTBP3, GLT6D1, MANSC1, TSTD1, CYC1, TAF1B, IFT25, S100A2, ZBTB26, RARRES1, USP17L18, PNMA6A, TMEM245, TBX20, HAVCR2, UCK2, XRCC1, KRT73, ATG2B, SNAP47, ZNF687, DDB2, THRAP3, CCNH,
RNF123, PGRMC2, IRAK2, LYVE1, NDUFB3, JSRP1, HLA-B, LRRC69, TRIM59, ANO6, SLC35F3, STAM2, DNAH2, IL1A, RPS15A, ESRP2, DCLRE1A, BOD1, MPC1, ZNF554, CWC22, PTPRA, PPM1A, ZNF485, RSL24D1,
ALDH1L2, BICRAL, VRTN, FANCD2, RALGAPA2, ADIPOQ, MCTP2, CEBPD, PLCB4, TUBA3E, CHRDL2, FAM135A, NLRC4, KRT7, OR4C15, LINC01599, CXCR4, KPNA2, GRIK2, MBLAC2, RAET1G, CABCOCO1, ZNG1B, LACC1, WFDC12,
TMEM100, RGS1, PPTC7, WDR7, SART1, TMEM201, SRPK2, RPL10, SQLE, LOH12CR2, USP17L13, LGR4, COL11A1, C3, CCDC117, CNPY3, TSPEAR, ISY1, HYCC1, H2BC11, SPARCL1, SUZ12, TMEM86B, HMGA1, DAOA,
RUNX2, MFNG, STRIP1, TGIF2LY, NPAS2, RNF19A, TNFRSF10B, TRIM13, PCBP2, OBP2A, GTF2I, NOL6, LINC01620, KIAA2013, PPP2R1A, CCNE2, FLJ20373, ANKRD20A1, JAM3, IGFLR1, IRF6, LRCH4, TRMT61B, IL32, WWP2,
H1-6, IL13RA1, KCNK15, UBA3, ATP6AP1, NAPEPLD, SIRPD, MRGPRD, ANKEF1, FKBP1B, VAV1, AXL, ABCG5, CIDEB, FH, RSAD2, H2BC18, MLPH, ATP6V0B, CALCR, PRDM5, ZCCHC2, METTL27, TPD52L2, SELENOK,
SNX7, EPS8L2, TMEM143, LDLRAP1, MAPK9, NPEPL1, ZNF354C, SGSM2, PRUNE1, TPI1, FLRT1, SCRIB, IQGAP3, KCNF1, HOXB9, LGALS12, FSIP2, TARS3, MGAT5B, PLXNB1, FGG, RAD54B, HAUS5, SPINDOC, PMS1,
STRIP2, TANGO2, SLC8A1, FNDC5, GLIPR1, RAPSN, KRTAP25-1, CDC25B, MZT2B, RBM7, POLR1A, IKZF3, PPP2R1B, SRCAP, LIMD1, WDR3, MRPL42, FAM181A, EBF3, MGLL, INTS5, MFSD12, FTO, DELE1, CALM2,
IMPA2, KCNJ15, SCFD2, ANGPT4, RAD50, FAM111B, I3L0F6, SETD1B, KIF6, FAU, FHOD3, GSDME, ZNF276, ATXN1L, LMNA, PXMP2, NT5DC3, VPS45, CCDC22, CYB5R5, ARL6IP6, IFNA8, HBP1, DDX56, EDNRA,
DPH6, PLS1, SEC11C, MICAL3, CYTH4, DYNLT3, WDR91, AMDHD1, MTMR4, ECT2, OBSL1, ZGLP1, TSPOAP1, ADSS2, OLA1, DSG4, BCL2L15, SF3B6, LBP, KLHDC4, L1TD1, CAMK1, BLTP3B, TNNI3K, PRR12
